# hsa-miR-4460

Organism: Homo sapiens
Source: Harmonizome dataset TargetScan Predicted Nonconserved microRNA Targets
Set type: microRNA
Association: target gene-microRNA associations predicted using nonconserved miRNA seed sequences
Measurement: association by computational motif search

Genes (188):
CXADR, CIDEB, MUS81, BLTP1, IL27RA, MCM9, XKR4, ZNF781, HRCT1, CD226, CLDND1, SUGCT, HEY2, PRTFDC1, SMN2, EDA, IRGQ, SMYD4, DSG1, DYNC1I1, AMER2, ZBBX, ADGRG4, PHYHIPL, ATP6V1E2,
NMD3, LYRM2, REV3L, TRPM1, MROH9, KRR1, SMN1, HLA-F, CEP20, RFX3, ANKRD26, RTN1, CEACAM6, GBA3, SELENOF, UROD, MBD1, SDC2, CHCHD3, SAA2, HMGN4, KLRC2, ST6GAL2, PBOV1, ZNF557,
SNX16, UQCRQ, MSL3, SYT1, NCSTN, PGR, ASB4, CTSO, EYA3, GNPTAB, DZIP1, HMGN5, SNX2, DCDC1, TSSK2, MDM4, ARL10, DYNLT3, CNNM3, POLR2L, KCNV1, WDR93, C7, RABIF, TYW5,
MASP1, WDR17, SPATA16, ACSL5, C3orf62, ARHGAP11A, RNF170, IKBIP, ACOT7, CKAP2, ERC2, GUF1, DNMBP, TSPAN2, NPL, MTSS1, RIOK3, ASAP3, PRR20D, NR4A3, FSTL4, PRR20E, PRR20C, RBM25, INTS14,
SUPT7L, NTMT1, PRR20B, FDX1, LMBRD2, CCNB1, PRR20A, MBLAC2, TCHHL1, SLC7A5, TAFA4, LRRC34, BBS1, CEBPD, GRK3, ZNF682, OTX1, AARD, TNF, PTPN9, BORCS7, TMCO4, BBS9, TREM1, AARS1,
TRUB1, ZNF615, MAN2A2, ANKRD17, HECTD2, NIFK, CNKSR2, KRTAP1-5, FAM131A, NUDT4, BCL2, LMO7, OXGR1, SPTSSA, TARS3, MRPS14, DNAJB7, PPM1E, NFE2L2, PSMF1, ZKSCAN4, PRH2, PLEK, MPC1, EPB41L4B,
DOK4, ZXDB, RFK, TPD52L3, DPP10, ATP10B, VSIG1, TANC2, SIX1, SACM1L, MCM4, P2RY14, KLRG1, ZKSCAN3, ANKRD10, LRRC2, MCF2L, ZDHHC15, DPYS, RHOU, KBTBD6, TSEN34, ABRAXAS2, AK2, TRIM24,
MCTP1, CASP3, LMAN1, HEY1, TECRL, UBA6, OLFM4, KLK6, ATRNL1, NRG4, EXTL2, TMEM168, TMEM177

Link: http://www.targetscan.org/cgi-bin/targetscan/vert_70/targetscan.cgi?mirg=hsa-miR-4460
